GO term: lipopolysaccharide binding
Species: Sus scrofa
Database: Gene Ontology annotations
Description: Binding to a lipopolysaccharide.
Identifier: GO:0001530
Synonyms: LPS binding
Parent terms: is a lipid binding; is a carbohydrate derivative binding
Aspect: molecular function
Evidence codes: IBA biological aspect of ancestor; IEA electronic annotation

Genes annotated directly (2):
- DEFB136 (defensin beta 136): enables, IBA; IEA
- TLR4 (toll like receptor 4): enables, IBA; IEA

Genes annotated directly: enables, IBA (19):
- NPG1 (protegrin 1)
- P15175
- ZRANB2 (zinc finger RANBP2-type containing 2)
- NPG4 (protegrin 4)
- NPG2
- BPI (bactericidal permeability increasing protein)
- P51524
- NPG3
- PMAP37 (antibacterial peptide PMAP-37)
- BPIFA2 (BPI fold containing family A member 2)
- A0A287AWM1
- LOC102159373 (protegrin-1)
- LOC110255221
- A0A287B046
- PMAP-36 (antibacterial peptide)
- NPG5
- LOC110258651
- PMAP-23 (antibacterial protein)
- PR39 (peptide antibiotic PR39)

Genes annotated directly: enables, IEA (19):
PSMA1 H2BC11 TREM2 SELP P2RX7 F2 TLR2 PSMB4 GBP1 SCARB1 ADGRB1 NINJ1 NLRP6 DROSHA CD6 HSPD1 LY96 LBP PTAFR
